increased protein level during mitotic G1 cell cycle arrest in response to nitrogen starvation
Schizosaccharomyces pombe, PomBase single-locus phenotype annotations

A cell phenotype in which the amount of protein measured in a cell is higher than normal during arrest of the mitotic cell cycle in G1 phase due to nitrogen starvation. Total protein or a specific protein may be affected.

Identifier: FYPO:0005401
Synonyms: increased protein level during G1 arrest in response to nitrogen starvation
Parent terms: is a increased protein level during cellular response to nitrogen starvation

Genes whose perturbation gives this phenotype (1):
- srw1 (substrate-specific mitotic G1 APC coactivator Srw1/Ste9): srw1::ura4 (disruption, Not assayed or wild type, Western blot assay) PMID:9398669
